Organism: Homo sapiens
Source: Alliance of Genome Resources disease annotations
Evidence codes: IEA electronic annotation

Associated genes (2):
- BDNF (brain derived neurotrophic factor): marker via orthology, IEA based on Bdnf (Rno)
- PPARA (peroxisome proliferator activated receptor alpha): implicated via orthology, IEA based on Ppara (Rno)

Disease: hypertensive encephalopathy
Brain dysfunction or damage resulting from sustained MALIGNANT HYPERTENSION. When BLOOD PRESSURE exceeds the limits of cerebral autoregulation, cerebral blood flow is impaired (BRAIN ISCHEMIA). Clinical manifestations include HEADACHE; NAUSEA; VOMITING; SEIZURES; altered mental status (in some cases progressing to COMA); PAPILLEDEMA; and RETINAL HEMORRHAGE.
Identifier: DOID:9427
Parent terms: is a intracranial hypertension
